Gene set: mitochondrial respiratory chain complex IV (GO:0005751)
Species: Caenorhabditis elegans
Database: WormEnrichr library Coexpression Predicted GO Cellular Component 2018
Set type: genes predicted for the term from their co-expression with genes already linked to it

Genes (150):
adbp-1, apc-11, arv-1, asg-1, ash-2, atp-5, C01A2.4, C27F2.4, C27H6.8, cap-2, cdc-73, ced-10, ced-6, ceh-13, ceh-21, chaf-1, cks-1, cmd-1, copz-1, cox-4, cox-5A, cox-5B, cox-6A, cox-7C, csc-1,
dib-1, dlc-1, dpy-30, dss-1, dyrb-1, elb-1, elof-1, emg-1, emre-1, epg-9, ergi-3, F25G6.8, F37F2.2, F45H10.2, F52B11.2, F53E10.6, F54E7.9, F56B3.11, F56C11.3, fox-1, glb-26, gnrr-2, hadb-1, his-71, his-72,
hmg-1.1, hpo-18, hrpa-2, hsb-1, icd-1, idha-1, ife-2, isp-1, kdp-1, kin-10, knl-3, let-381, lgg-2, lido-9, lin-26, lin-40, lmp-1, lpl-1, lsm-1, lsm-3, lsm-4, lsm-5, maea-1, mai-2, mdt-18,
mig-2, mog-3, mrpl-55, mrps-16, nap-1, ndua-2, ndua-8, ndub-2, ned-8, nhj-1, nuaf-6, orc-2, phip-1, pptr-1, rab-14, rbx-1, rer-1, rnp-2, rnp-3, rnp-7, rpb-10, rpb-11, rpb-12, rpb-6, rpb-7,
rpb-8, rps-12, rps-21, rsp-2, rsp-3, rsp-4, rsp-6, rsp-8, sams-4, sdhb-1, sftb-6, smo-1, smu-2, snpn-1, snr-1, snr-3, snr-4, snr-5, snr-6, snr-7, snrp-3, snu-13, spcs-1, spcs-2, sucl-1,
T01C3.2, T23G11.7, T27E9.2, taf-10, tmed-4, top-1, trx-2, txdc-17, ufm-1, unc-62, vha-10, vha-17, vha-2, vhl-1, W04C9.2, W09G3.8, Y40B1B.7, Y48A6B.3, Y54E10A.10, Y54G11A.9, Y57A10A.29, Y57E12AL.6, Y82E9BR.3, ZK512.4, ZK856.11
